Organism: Drosophila melanogaster
Source: Gene Ontology annotations
Aspect: biological process
Evidence codes: IMP mutant phenotype

Genes annotated directly (2):
- Rho1 (Rho1): involved in, IMP PMID:12176336
- zip (zipper): involved in, IMP PMID:12176336

GO term: dorsal closure, leading edge cell differentiation
The process in which a relatively unspecialized cell acquires specialized features of a leading edge cell, the dorsal-most cells of the epidermis that migrates during dorsal closure.
Identifier: GO:0046663
Parent terms: is a leading edge cell differentiation; part of initiation of dorsal closure
